microRNA set: CUGGACA
Species: Rattus norvegicus
Database: miEAA, miRBase Seed family mature

microRNAs (1):
- rno-miR-6315
